Gene set: ab92734 (PJA2)
Species: Homo sapiens
Database: Harmonizome dataset NURSA Protein Complexes
Set type: protein complex
Association: protein-protein complex associations by identification of protein in complex recovered using IP-MS
Measurement: protein complex by immuno-precipitation followed by mass spectrometry

Genes (327):
ABCF1, ABCF2, ACLY, ACTB, ACTBL2, ACTC1, ACTL6A, ACTN3, ACTN4, AGAP3, AHCY, AKAP13, ALDOA, ANKZF1, APTX, ARAF, ASNS, ASS1, ATR, BABAM2, BRIX1, CAD, CAPRIN1, CBS, CC2D1A,
CCAR1, CCAR2, CCT3, CCT4, CCT5, CCT6A, CCT7, CCT8, CDC5L, CDK7, CDK9, CKAP5, CLASP1, CLTC, CLTCL1, COIL, COLGALT1, COPA, COPB2, CPSF6, CPSF7, CRBN, CSNK1E, CSTF2, CUL4A,
CUL7, CUL9, CYFIP1, DARS1, DCD, DDB1, DDX17, DDX18, DDX21, DDX23, DDX3X, DDX3Y, DDX46, DDX47, DDX5, DDX50, DDX51, DDX52, DDX54, DHX15, DHX33, DHX9, DKC1, DNAH5, DNAJA1,
DNAJC21, DNM2, DSP, EEF1A1, EEF1A2, EEF1G, EFTUD2, EIF2A, EIF3A, EIF3B, EIF3CL, EIF3D, EIF3E, EIF3F, EIF3G, EIF3L, EIF4A2, EIF4A3, EIF5B, EML1, EML3, EML4, ENO1, ENO3, EPRS1,
EWSR1, EXOSC10, FARSA, FARSB, FASN, FLII, FLNA, FLNB, FNBP4, G3BP1, GANAB, GARS1, GART, GATAD2A, GATAD2B, GCN1, GEMIN5, GPI, GPN1, GTF2H4, GTPBP1, GTSE1, HNRNPA3, HNRNPK, HNRNPL,
HNRNPR, HNRNPU, HP1BP3, HSP90AA1, HSP90AB1, HSP90B1, HSPA14, HSPA1B, HSPA1L, HSPA4, HSPA4L, HSPA5, HSPA6, HSPA8, HSPD1, IARS1, ILF2, ILF3, IMPDH2, IQGAP1, IRS2, KARS1, KDM1A, KHDRBS1, KHSRP,
KIF2C, KPNB1, LARS1, LAS1L, LGTN, LIG3, LMNA, LRRC47, LRRFIP1, MAD1L1, MAP4, MAP7, MARS1, MATR3, MCM2, MCM7, MDC1, MEN1, MKI67, MRE11, MSH2, MTA2, MTHFD1, MVP, MYH9,
NAT10, NCAPG, NCKAP1, NDRG1, NEDD8, NOLC1, NOM1, NONO, NOP2, NOP56, NOP58, NPM1, NUCLEOLIN, NUMA1, P4HA1, PA2G4, PAFAH1B1, PARP1, PBRM1, PCBP2, PDCD6IP, PDE3A, PDIA4, PFAS, PFKL,
PFKM, PFKP, PGD, PGK1, PHF14, PHGDH, PJA2, PKM, PLOD1, PLOD3, PNKP, POLB, POLD1, POLDIP3, POLR1G, PPP1R12A, PRKACA, PRKDC, PRMT1, PRMT5, PRPF19, PRPF3, PRPF8, PRRC2A, PSMC1,
PSMC2, PSMC4, PSMC6, PSMD11, PSMD2, PSMD3, PUF60, PWP2, QARS, RACGAP1, RARS1, RBM15, RBM28, RBM39, RBMXL1, RDX, RFC1, RFC2, RFC3, RPA1, RPL3, RPL4, RPS27A, RPSA, RRN3,
RRP12, RUFY1, RUVBL2, SART1, SART3, SEC23A, SEC24C, SEPTIN2, SERBP1, SF3A1, SF3B1, SF3B2, SF3B3, SFPQ, SMARCB1, SMARCC1, SMC3, SND1, SNRNP200, SNRNP40, SNX2, SP1, SPTY2D1, SRPK1, SSRP1,
STAT3, SUGP2, SUPT16H, SYMPK, SYNCRIP, TAF4B, TAF5L, TAF6, TARDBP, TARS1, TBK1, TBL3, TCOF1, TCP1, TEX10, TKT, TLE3, TLN1, TOP1, TOP1MT, TOP2A, TOP2B, TPR, TRIM25, TRIM28,
TSR1, TTC38, TUBA1B, TUBA3E, TUBB, UBA1, UBAP2L, UBR5, USP39, UTP18, VARS1, VCL, VCP, VIM, VPS35, WASHC5, WDR3, WDR36, WRN, WRNIP1, XPC, XPOT, XRCC1, XRCC5, XRCC6,
YBX1, YTHDC2
